Organism: Homo sapiens
Source: Harmonizome dataset DGIdb Drug Targets 2026
Set type: drug
Association: protein-drug associations by data aggregation and curation
Measurement: association by data aggregation

Genes (8):
- RFPL4B (ret finger protein like 4B)
- RGL4 (ral guanine nucleotide dissociation stimulator like 4)
- ICA1 (islet cell autoantigen 1)
- SULT1A3 (sulfotransferase family 1A member 3)
- HCN1 (hyperpolarization activated cyclic nucleotide gated potassium channel 1)
- SLC22A1 (solute carrier family 22 member 1)
- UGT1A8 (UDP glucuronosyltransferase family 1 member A8)
- ABCC2 (ATP binding cassette subfamily C member 2)

Gene set: DESMETRAMADOL
Link: https://dgidb.org/results?searchType=drug&searchTerms=DESMETRAMADOL
